Relations of Homo sapiens GAPDHS in MSigDB transcription factor motif sets, through Pathway Commons

GAPDHS has its expression controlled by ATF3; JUN.